Compound: PD178555
Species: Homo sapiens
Database: Probes & Drugs

Targets (9):
- MMP1 (matrix metallopeptidase 1): biochemical pActivity 4.64
- MMP12 (matrix metallopeptidase 12): biochemical pActivity 5.82
- MMP13 (matrix metallopeptidase 13): biochemical pActivity 6.58
- MMP14 (matrix metallopeptidase 14): biochemical pActivity 5.27
- MMP16 (matrix metallopeptidase 16): biochemical pActivity 5.37
- MMP2 (matrix metallopeptidase 2): biochemical pActivity 6.29
- MMP3 (matrix metallopeptidase 3): biochemical pActivity 4.13
- MMP8 (matrix metallopeptidase 8): biochemical pActivity 6.54
- MMP9 (matrix metallopeptidase 9): biochemical pActivity 5.14
